Organism: Macaca mulatta
Source: Gene Ontology annotations
Aspect: molecular function
Evidence codes: IBA biological aspect of ancestor; IEA electronic annotation; ISS sequence or structural similarity

Genes annotated directly (4):
- AURKA: enables, IBA
- AURKB: enables, IBA
- DSTYK: enables, IEA; ISS
- STK4: enables, IEA; ISS

Genes annotated directly: enables, IEA (132):
- CIT
- PAK5
- AKT1
- DGKA
- MAP3K8
- MAPK8
- PIK3CB (phosphatidylinositol-4,5-bisphosphate 3-kinase catalytic subunit beta)
- NME3
- ATM
- SIK2
- MAPK7
- RIPK1
- MAP3K13
- ACVR2A (activin A receptor type 2A)
- PLK1
- ACVR1B (activin A receptor type 1B)
- RIOK1
- PRKAA2
- TGFBR1 (transforming growth factor beta receptor 1)
- STK38L
- PIM1
- TGFBR2 (transforming growth factor beta receptor 2)
- PAK3
- RIPK4
- RPS6KA4
- PRKCQ
- AKT3
- MTOR
- PRKCH
- PRKACA
- PRKAA1
- RPS6KA1
- NME1
- CSNK2A1
- DYRK1A
- MARK2
- PRKG1
- GRK3
- PRKCD
- ACVR2B (activin A receptor type 2B)
- MAP4K2
- PRKG2
- STK11
- RPS6KA2
- SBK1
- CHEK2
- MAPK1
- MAP3K9
- TSSK2
- RPS6KB2
- DAPK2
- PRKD2
- MARK4
- PAK1
- MAPK15
- MAPK3
- GSK3B
- TBK1
- PRKCA
- CAMK2A
- MAP4K5
- MAPK9
- A0A5F8A759
- MAPK10
- SNRK
- WEE1
- ROCK2
- CSNK1D
- RPS6KA5
- PRKCE
- RIPK3
- PLK5
- PRKCG
- LATS2
- MAP4K1
- TSSK3
- PINK1
- LRRK2
- PLK2
- NME7 (NME/NM23 family member 7)
- PAK4
- RPS6KA3
- PIM3
- ACVR1C (activin A receptor type 1C)
- MARK3
- GRK1
- SGK2
- CSNK2A2
- ADCY4 (adenylate cyclase 4)
- BMPR1B (bone morphogenetic protein receptor type 1B)
- GRK7
- PRKCZ
- RPS6KB1
- NLK
- PGK1
- MAP3K11
- SIK1
- PRKCB
- LOC704249
- PIM2
- RPS6KA6
- PRKD3
- WEE2
- TSSK4
- SRPK2
- PIK3CG (phosphatidylinositol-4,5-bisphosphate 3-kinase catalytic subunit gamma)
- MARK1
- MAP3K20
- RIOK3
- MAP3K12
- SGK1
- ERN1 (endoplasmic reticulum to nucleus signaling 1)
- RIPK2
- PRKD1
- ULK1
- MAP3K21
- MELK
- TTBK1
- PRKCI
- TSSK6
- CDK20
- SRPK1
- PRKACG
- GRK6
- HTT (huntingtin)
- MAP4K3
- PIKFYVE
- AKT2
- STK38
- PLK3
- CDC42BPA
- DAPK3

GO term: protein serine kinase activity
Catalysis of the reactions: ATP + protein serine = ADP + protein serine phosphate.
Identifier: GO:0106310
Synonyms: protein-serine kinase activity
Parent terms: is a protein kinase activity
